# GO0001958 endochondral ossification

Organism: Homo sapiens
Source: miEAA, miRWalk GO mature

microRNAs (44):
hsa-let-7b-5p, hsa-let-7c-5p, hsa-let-7f-5p, hsa-miR-1-3p, hsa-miR-100-5p, hsa-miR-106a-5p, hsa-miR-106b-3p, hsa-miR-124-3p, hsa-miR-126-5p, hsa-miR-133a-3p, hsa-miR-141-3p, hsa-miR-143-3p, hsa-miR-146a-5p, hsa-miR-149-5p, hsa-miR-155-5p, hsa-miR-15a-5p, hsa-miR-15b-5p, hsa-miR-16-5p, hsa-miR-17-5p, hsa-miR-192-5p, hsa-miR-193b-3p, hsa-miR-19b-3p, hsa-miR-200a-3p, hsa-miR-20a-5p, hsa-miR-21-5p,
hsa-miR-215-5p, hsa-miR-218-5p, hsa-miR-223-3p, hsa-miR-26b-5p, hsa-miR-27a-3p, hsa-miR-29a-3p, hsa-miR-29b-3p, hsa-miR-29c-3p, hsa-miR-320a-3p, hsa-miR-324-5p, hsa-miR-335-5p, hsa-miR-33a-5p, hsa-miR-423-5p, hsa-miR-489-3p, hsa-miR-615-3p, hsa-miR-652-3p, hsa-miR-877-5p, hsa-miR-92a-3p, hsa-miR-99a-5p
